# LINC02118

Organism: Homo sapiens
Source: Enrichr library lncHUB lncRNA Co-Expression
Set type: genes whose expression correlates most with the named gene across public RNA-seq samples
Resource: https://amp.pharm.mssm.edu/lnchub/

Genes (100):
JPH1, PPID, UBR7, SGK3, GAB1, EPHA3, LINC03042, RIMS4, MPC2, NKAIN1, NBN, GJE1, DERL1, DCAF6, CPNE3, RBM12B, ISOC1, ARFIP1, RAB2A, EOLA2, FLNB, HEMK2, AREG, DUXB, TEX19,
ARHGAP32, TRAPPC11, COPS5, BPNT2, CSPP1, MAGED2, TMEM101, FAM3B, USP38, HSFX2, IL19, ATP6V1H, ZNF587, XKR9, SERPINA5, HOXC4, MTFR1, HSFX1, VSTM2A, ARFGEF1, WASHC5, ELOVL2, EFCAB11, AZIN1, PALLD,
FCRLB, HCAR1, STC2, H2BC6, CA8, ANKRD30B, ATP6V1C1, ATRNL1, VIRMA, TPD52, RP1, ZNF623, IL20, WWP1, SLC39A9, RMDN1, CSMD3, TMEM68, RAB30, THRB, CABYR, PPP1R42, HOXC9, ZNF814, EXOC2,
TRIM36, UBE2V2, LRRCC1, ELMOD2, UBXN2B, ACADSB, LYZL2, DCPH1, PEX2, LYPLA1, NRIP3, PTK2, RB1CC1, ENOPH1, HUS1B, EFR3A, LGI1, AP1AR, TMEM150C, C8orf89, STAU2, MRPL13, HSFX4, OSGIN2, PIGP
